PMC4682820-pgen.1005734.s010.xls-Age-regulated STAT3 targets-List Of Age-Regulated STAT3 ChIP-seq Targets STAT3
Homo sapiens, Enrichr library Rummagene transcription factors

Study: PMC4682820
Set type: gene sets mined from supplementary tables of open-access papers
Resource: https://rummagene.com/

Genes (50):
AATF AKNA ARHGAP25 CD69 CHST15 CLEC7A CLIC1 CMTM3 CXCR4 DOCK2 DOK1 DPP3 FAS GNG2 GPNMB HLA-DQB1 HLA-DQB2 HLA-DRA IL4I1 ITGB2 JAML LAPTM5 LDLRAD4 LPCAT1 LYN
MPEG1 MS4A7 NFKBIZ NKG7 NUB1 PARP12 PIGR PSMB8 PSMB9 PTPN6 RAB3GAP1 RASSF5 RFTN1 RGS1 RGS10 RIN3 SELPLG SLC46A3 SPTLC3 TAGLN2 THEMIS2 TMEM243 VIM VOPP1 ZCCHC7
